Relations of Homo sapiens CARM1 in curated interaction databases, through Pathway Commons

CARM1 interacts with ACE2 (BioGRID) [PMID 36057605]; ACLY (BioGRID) [PMID 35831314]; ACTB (BioGRID) [PMID 14729568, 35831314]; ACYP2 (BioGRID) [PMID 33961781]; ADRM1 (BioGRID) [PMID 35831314]; AFF1 (BioGRID) [PMID 21030982]; AKT1S1 (BIND) [PMID 16137620]; ALDOA (IntAct/BioGRID) [PMID 28514442, 33961781]; ARFGAP1 (IntAct/BioGRID) [PMID 28514442]; ARID1A (BioGRID) [PMID 14729568, 35831314]; ASF1B (BioGRID) [PMID 35831314]; ASXL1 (BioGRID) [PMID 36180891]; ASXL2 (BioGRID) [PMID 36180891]; ASXL3 (BioGRID) [PMID 36180891]; ATG4A (BioGRID) [PMID 33961781]; ATP6V1G1 (IntAct/BioGRID) [PMID 28514442]; AXIN1 (BioGRID) [PMID 21242974]; B2M (IntAct) [PMID 28169297]; BAX (BIND) [PMID 16137620]; BBC3 (BIND) [PMID 16137620]; BLVRA (BioGRID) [PMID 35271311]; BLVRB (BIND) [PMID 16137620]; BRCA1 (BioGRID) [PMID 26831064]; BRD4 (BioGRID) [PMID 32416067]; C1orf94 (IntAct/BioGRID) [PMID 28514442].
CARM1 interacts with CACYBP (IntAct/BioGRID) [PMID 25036637]; CAMK2G (BioGRID) [PMID 35271311]; CAMK4 (IntAct/BioGRID) [PMID 32707033]; CAND1 (IntAct/BioGRID) [PMID 21145461]; CAPZA1 (BioGRID) [PMID 35831314]; CAPZB (BioGRID) [PMID 35831314]; CCNF (BioGRID) [PMID 36114006]; CCT5 (BioGRID) [PMID 35831314]; CCT7 (BioGRID) [PMID 35831314]; CCT8 (BioGRID) [PMID 35831314]; CD209 (BIND) [PMID 16137620]; CDC26 (BioGRID) [PMID 33961781]; CDC42EP5 (BIND) [PMID 16137620]; CDK7 (IntAct/BioGRID) [PMID 32707033, 33961781]; CEBPB (IntAct/BioGRID) [PMID 20111005]; CEP135 (IntAct) [PMID 35709258]; CEP170B (IntAct/BioGRID) [PMID 28514442]; CFTR (IntAct) [PMID 36012204]; CIMIP4 (IntAct/BioGRID) [PMID 26186194, 28514442, 33961781]; CLK3 (BioGRID) [PMID 35271311]; CNN3 (IntAct/BioGRID) [PMID 26186194, 28514442]; CNOT3 (BIND) [PMID 16137620]; COPS5 (IntAct/BioGRID) [PMID 21145461, 31950832]; CREB1 (BioGRID) [PMID 16330542]; CREBBP (BioGRID/HPRD) [PMID 11701890, 12374746, 15731352, 17043108].
CARM1 interacts with CSDE1 (BioGRID) [PMID 35831314]; CTBP1 (BioGRID) [PMID 26344197]; CTNNA1 (BioGRID) [PMID 35831314]; CTNNB1 (BioGRID) [PMID 11983685]; CUL1 (IntAct/BioGRID) [PMID 21145461, 34480022]; CUL2 (IntAct/BioGRID) [PMID 21145461, 35831314]; CUL3 (IntAct/BioGRID) [PMID 21145461, 35563538]; CUL5 (IntAct/BioGRID) [PMID 21145461]; CYTH2 (BIND) [PMID 16137620]; DAXX (IntAct/BioGRID) [PMID 23455924]; DCUN1D2 (BioGRID) [PMID 33961781]; DDB1 (BioGRID) [PMID 35831314]; DES (BioGRID) [PMID 33961781]; DHX15 (BioGRID) [PMID 35831314]; DNAJA3 (IntAct/BioGRID) [PMID 23455924]; DNAJB11 (BioGRID) [PMID 35831314]; DPP9 (BIND) [PMID 16137620]; DPYSL5 (BioGRID) [PMID 33961781]; DROSHA (BioGRID) [PMID 24778252]; DTNA (BioGRID) [PMID 24981860]; DTNB (BioGRID) [PMID 24981860]; DYNC1H1 (BioGRID) [PMID 35831314]; DYNC1I2 (BioGRID) [PMID 35831314]; DZIP3 (BioGRID) [PMID 26505218]; E2F1 (IntAct/DIP) [PMID 16938873].
CARM1 interacts with EFTUD2 (BioGRID) [PMID 28515276]; EGLN3 (IntAct/BioGRID) [PMID 26972000]; EIF4B (BioGRID) [PMID 35831314]; EIF4EBP1 (BioGRID) [PMID 33961781]; ELAVL1 (BioGRID/HPRD) [PMID 12237300, 19322201]; EMSY (BioGRID) [PMID 35831314]; ENG (IntAct/BioGRID) [PMID 31540324]; EP300 (BIND/BioGRID/HPRD) [PMID 11701890, 11997499, 15616592, 15731352, 16923966, 18280497 and 3 more]; EPRS1 (BioGRID) [PMID 35831314]; ERCC1 (BIND) [PMID 16137620]; ERCC2 (BIND) [PMID 16137620]; ESR1 (BioGRID) [PMID 14966289, 28844863]; ESS2 (IntAct/BioGRID) [PMID 28514442]; ETV4 (IntAct/BioGRID) [PMID 28514442]; FAF1 (BioGRID) [PMID 22863883]; FASN (BioGRID) [PMID 26344197, 35831314]; FBXO32 (BioGRID) [PMID 33462405]; FBXO9 (BioGRID) [PMID 34480022]; FBXW7 (BioGRID) [PMID 33658012]; FLII (BioGRID/HPRD) [PMID 14966289]; FLNA (BioGRID) [PMID 35831314]; FLNB (BioGRID) [PMID 35831314]; FOS (BioGRID) [PMID 18511550]; FOSB (BIND) [PMID 16137620]; FOSL2 (IntAct/BioGRID) [PMID 26186194, 28514442].
CARM1 interacts with FUT3 (BIND) [PMID 16137620]; GABARAP (BioGRID) [PMID 35831314]; GABARAPL1 (IntAct) [PMID 20562859]; GABARAPL2 (IntAct) [PMID 20562859]; GDF15 (BIND) [PMID 16137620]; GEMIN5 (BioGRID) [PMID 35831314]; GGCT (BioGRID) [PMID 33961781]; GIPC1 (BIND) [PMID 16137620]; GLDC (BioGRID) [PMID 34244482]; GLI2 (BioGRID) [PMID 33961781]; GMFB (BioGRID) [PMID 33961781]; GPI (BIND) [PMID 16137620]; GRIP1 (BioGRID) [PMID 11983685, 11997499, 17882261]; GSPT1 (BioGRID) [PMID 35831314]; GSTA1 (BioGRID) [PMID 33961781]; GTSE1 (IntAct/BioGRID) [PMID 28514442]; H3-3A (BioGRID/HPRD) [PMID 11751582, 17403666]; H3-3B (BioGRID/HPRD) [PMID 11751582, 17403666]; H3C1 (BioGRID) [PMID 12498683, 15471871, 17043108, 22451921, 28844863]; H3C10 (BioGRID) [PMID 12498683, 15471871, 17043108, 22451921, 28844863]; H3C11 (BioGRID) [PMID 12498683, 15471871, 17043108, 22451921, 28844863]; H3C12 (BioGRID) [PMID 12498683, 15471871, 17043108, 22451921, 28844863]; H3C2 (BioGRID) [PMID 12498683, 15471871, 17043108, 22451921, 28844863]; H3C3 (BioGRID) [PMID 12498683, 15471871, 17043108, 22451921, 28844863]; H3C4 (BioGRID) [PMID 12498683, 15471871, 17043108, 22451921, 28844863].
CARM1 interacts with H3C6 (BioGRID) [PMID 12498683, 15471871, 17043108, 22451921, 28844863]; H3C7 (BioGRID) [PMID 12498683, 15471871, 17043108, 22451921, 28844863]; H3C8 (BioGRID) [PMID 12498683, 15471871, 17043108, 22451921, 28844863]; HEY2 (IntAct/BioGRID) [PMID 26186194, 28514442]; HNRNPA1 (BioGRID) [PMID 19101556]; HNRNPD (BioGRID) [PMID 26318153]; HNRNPF (BioGRID) [PMID 35831314]; HNRNPK (IntAct/BioGRID) [PMID 19101556, 26344197]; HSPA5 (BioGRID) [PMID 35831314]; HSPH1 (BioGRID) [PMID 22863883]; HTATIP2 (BioGRID) [PMID 35831314]; HTT (IntAct/BioGRID) [PMID 25959826]; ICAM1 (BIND) [PMID 16137620]; IER2 (BIND) [PMID 16137620]; IFI16 (BioGRID) [PMID 25693804]; IL11 (BIND) [PMID 16137620]; IL36A (IntAct/BioGRID) [PMID 26186194, 28514442, 33961781]; ILK (BioGRID) [PMID 22863883]; IMPDH2 (BioGRID) [PMID 35831314]; INSR (BIND) [PMID 16137620]; IPO5 (BioGRID) [PMID 35831314]; IQCN (IntAct/BioGRID) [PMID 28514442]; IRF4 (IntAct/BioGRID) [PMID 21903422]; JMJD6 (IntAct) [PMID 24498420]; JPT2 (IntAct/BioGRID) [PMID 28514442, 33961781].
CARM1 interacts with JUNB (BIND) [PMID 16137620]; JUND (BIND) [PMID 16137620]; KAT2B (BioGRID) [PMID 20213728]; KAT6A (BioGRID) [PMID 36180891]; KBTBD4 (BioGRID) [PMID 33417871]; KCNJ14 (BIND) [PMID 16137620]; KDF1 (BioGRID) [PMID 32239614]; KDM1A (BioGRID) [PMID 31833203]; KIAA1191 (IntAct/BioGRID) [PMID 26186194, 28514442, 33961781]; KIF14 (BioGRID) [PMID 31586073]; KIF16B (IntAct/BioGRID) [PMID 28514442, 33961781]; KIF5B (BioGRID) [PMID 35831314]; KLC1 (BioGRID) [PMID 35831314]; KLK3 (BIND) [PMID 16137620]; KPNA2 (BioGRID) [PMID 33961781]; LARP1 (BioGRID) [PMID 35831314]; LENG1 (BIND) [PMID 16137620]; LENG8 (BIND) [PMID 16137620]; LENG9 (BIND) [PMID 16137620]; LGALS9 (BioGRID) [PMID 31995728]; LIG1 (BIND) [PMID 16137620]; LIN28A (IntAct) [PMID 34816099]; LMNA (BioGRID) [PMID 32344865]; LMNB2 (BIND) [PMID 16137620]; LRRC61 (BioGRID) [PMID 33961781].
CARM1 interacts with LRRK2 (IntAct) [PMID 31046837]; MALT1 (IntAct/BioGRID) [PMID 23455924]; MAP1LC3B (IntAct) [PMID 20562859]; MAP2K6 (BioGRID) [PMID 36736316]; MAP4K5 (IntAct/BioGRID) [PMID 32707033]; MAPT (IntAct) [PMID 35063084]; MARS1 (BioGRID) [PMID 35831314]; MDP1 (BioGRID) [PMID 28675297]; MED9 (IntAct/BioGRID) [PMID 28514442]; MEF2D (BioGRID) [PMID 19188441]; METTL21C (BioGRID) [PMID 23349634]; MKRN2 (BioGRID) [PMID 32460013]; MLXIPL (BioGRID) [PMID 34461288]; MPLKIP (BioGRID) [PMID 33961781]; MTMR14 (BioGRID) [PMID 27432908]; MTMR6 (BioGRID) [PMID 27432908]; MTMR8 (BioGRID) [PMID 27432908]; MYADM (BIND) [PMID 16137620]; MYC (BioGRID) [PMID 15616592, 32140074, 35013218]; MYCN (BioGRID) [PMID 35013218]; MYOD1 (BioGRID) [PMID 19188441]; MYOG (BioGRID) [PMID 19188441]; NCKAP5 (BioGRID) [PMID 33961781]; NCOA1 (BioGRID/HPRD) [PMID 10381882, 16923966, 18511550]; NCOA2 (BioGRID/HPRD) [PMID 10381882, 16923966, 18511550].
CARM1 interacts with NCOA3 (BIND/IntAct/DIP/BioGRID) [PMID 15383283, 16923966, 16938873, 17043108, 18511550, 26267537]; NDUFA3 (BIND) [PMID 16137620]; NECAP2 (IntAct/BioGRID) [PMID 26186194, 28514442, 33961781]; NFKB1 (BioGRID) [PMID 14729568, 35831314]; NR1H4 (BioGRID) [PMID 15471871]; NR2C2 (BioGRID) [PMID 30463901]; NR2F6 (BIND) [PMID 16137620]; NRIP1 (IntAct/BioGRID) [PMID 17053781]; NTRK1 (BioGRID) [PMID 25921289]; NUDCD1 (BioGRID) [PMID 35831314]; NUDCD3 (IntAct/BioGRID) [PMID 25036637]; NUDT21 (IntAct/BioGRID) [PMID 23455924]; OAZ1 (BIND) [PMID 16137620]; OGT (IntAct/BioGRID) [PMID 27705803, 33961781]; OTUB1 (IntAct/BioGRID) [PMID 26752685, 35831314]; PAAF1 (BioGRID) [PMID 35831314]; PABPC1 (BioGRID/HPRD) [PMID 11850402, 35831314]; PABPN1 (BioGRID) [PMID 11850402]; PARD6B (BioGRID) [PMID 35831314]; PARP1 (BioGRID) [PMID 18280497]; PARVA (BioGRID) [PMID 22863883]; PCNA (BioGRID) [PMID 35831314]; PCYT2 (BioGRID) [PMID 33961781]; PDCD6IP (BioGRID) [PMID 33961781]; PIN1 (BIND) [PMID 16137620].
CARM1 interacts with PLEKHA4 (BioGRID) [PMID 31091453]; PNKP (BIND) [PMID 16137620]; PPAT (BioGRID) [PMID 22863883]; PPT1 (BioGRID) [PMID 26217791]; PRCC (IntAct/BioGRID) [PMID 28514442, 33961781]; PRKAR1A (BioGRID) [PMID 35831314]; PRKN (BioGRID) [PMID 35256949, 35509820]; PRMT1 (BioGRID) [PMID 34728620]; PRMT5 (BioGRID) [PMID 35046516]; PRMT8 (BioGRID) [PMID 17925405]; PSMB3 (BioGRID) [PMID 35831314]; PSMC4 (BIND) [PMID 16137620]; PSMD3 (BioGRID) [PMID 35831314]; PSMD6 (BioGRID) [PMID 35831314]; PSME1 (BioGRID) [PMID 35831314]; PTPN1 (BioGRID) [PMID 35831314]; PTPN12 (BioGRID) [PMID 28675297]; PXDNL (BioGRID) [PMID 26344197]; PYGO1 (IntAct/BioGRID) [PMID 23455924]; QARS1 (BioGRID) [PMID 35831314]; QKI (IntAct/BioGRID) [PMID 23455924]; QPCTL (BIND) [PMID 16137620]; RAB11A (IntAct/BioGRID) [PMID 28514442]; RAB39B (IntAct/BioGRID) [PMID 28514442]; RAB5A (IntAct/BioGRID) [PMID 31980649].
CARM1 interacts with RABGAP1 (HPRD) [PMID 17124247]; RAD50 (BioGRID) [PMID 35831314]; RAF1 (IntAct/BioGRID) [PMID 32707033]; RARA (IntAct) [PMID 25303530]; RBM4 (IntAct/BioGRID) [PMID 28514442, 33961781]; RCC2 (BioGRID) [PMID 35831314]; RECQL4 (BioGRID) [PMID 29229926]; RELA (BIND/IntAct/BioGRID/HPRD) [PMID 15616592, 16497732, 18280497, 21483817]; RIDA (IntAct/BioGRID) [PMID 28514442, 33961781]; RIN3 (IntAct/BioGRID) [PMID 32552912]; RNF123 (BioGRID) [PMID 29676528]; RNF43 (BioGRID) [PMID 35676246]; RORA (BioGRID) [PMID 36114756]; RPIA (BioGRID) [PMID 33961781]; RPS20 (BioGRID) [PMID 35831314]; RPS9 (BIND) [PMID 16137620]; RTF2 (BioGRID) [PMID 33961781]; RUFY1 (BioGRID) [PMID 35831314]; S100A2 (BioGRID) [PMID 35831314]; SARS2 (BIND) [PMID 16137620]; SCN4A (BioGRID) [PMID 33961781]; SCYL1 (IntAct/BioGRID) [PMID 32707033, 35831314]; SEC23IP (BioGRID) [PMID 35831314]; SH3BP5L (IntAct/BioGRID) [PMID 28514442, 33961781]; SIGLEC12 (BIND) [PMID 16137620].
CARM1 interacts with SKP1 (BioGRID) [PMID 34480022]; SLC16A11 (IntAct) [PMID 28666119]; SMARCA4 (BioGRID) [PMID 14729568, 35831314]; SMARCB1 (BioGRID) [PMID 14729568, 35831314]; SMARCC1 (IntAct/BioGRID) [PMID 14729568, 24434208, 35831314]; SMARCC2 (BioGRID) [PMID 14729568, 35831314]; SMARCD1 (BioGRID) [PMID 14729568]; SMARCE1 (BioGRID) [PMID 14729568, 35831314]; SMS (BioGRID) [PMID 35831314]; SNRPA (BIND/BioGRID) [PMID 16137620, 35831314]; SNRPC (BioGRID) [PMID 26344197]; SNRPD2 (BIND) [PMID 16137620]; SNTB1 (BioGRID) [PMID 24981860]; SNTB2 (BioGRID) [PMID 24981860]; SPAG8 (IntAct/BioGRID) [PMID 23455924]; SPTBN4 (BIND) [PMID 16137620]; SRCAP (BioGRID/HPRD) [PMID 14500758]; SRSF3 (BioGRID) [PMID 35831314]; STAT2 (BioGRID) [PMID 35831314]; STAT5A (BioGRID) [PMID 18413343]; STIP1 (BioGRID) [PMID 33239621]; STRAP (BioGRID) [PMID 35831314]; SUMO3 (BioGRID) [PMID 33961781]; SUPT5H (BioGRID) [PMID 22863883]; TBC1D17 (BIND) [PMID 16137620].
CARM1 interacts with TBXA2R (BIND) [PMID 16137620]; TERF2 (BioGRID) [PMID 20811636]; TFPT (BIND) [PMID 16137620]; TGFB1 (BIND) [PMID 16137620]; THNSL1 (BioGRID) [PMID 35831314]; THRSP (BioGRID) [PMID 33961781]; TICAM1 (IntAct/BioGRID) [PMID 26186194, 28514442, 33961781]; TNRC6B (BioGRID) [PMID 24778252]; TP53 (BIND/BioGRID) [PMID 15186775, 29653964]; TP53BP1 (IntAct/BioGRID) [PMID 29656893]; TP63 (IntAct/BioGRID) [PMID 20085233]; TRIM28 (BioGRID) [PMID 29955894, 35831314, 36659810]; TRIM67 (BioGRID) [PMID 36215168]; TSEN34 (BIND) [PMID 16137620]; TTYH1 (BIND) [PMID 16137620]; UBE2D4 (IntAct) [PMID 19549727]; UBE2I (IntAct/BioGRID) [PMID 23455924]; UGP2 (BioGRID) [PMID 22863883]; USE1 (IntAct) [PMID 19369418]; UTRN (BioGRID) [PMID 24981860]; VASN (IntAct/BioGRID) [PMID 28514442]; WDR4 (IntAct/BioGRID) [PMID 28514442]; WDR5 (BioGRID) [PMID 19660582]; XAB2 (BIND) [PMID 16137620]; XPO7 (BioGRID) [PMID 22863883].
CARM1 interacts with XRCC5 (BioGRID) [PMID 35831314]; ZGPAT (IntAct/BioGRID) [PMID 24981860]; ZNF302 (BIND) [PMID 16137620]; ZNF610 (BIND) [PMID 16137620]; ZNF613 (BIND) [PMID 16137620]; ZNF880 (BIND) [PMID 16137620]; ZRANB1 (BioGRID) [PMID 35944360].
CARM1 is in a complex with ACTB (CORUM) [PMID 14729568]; ARID1A (CORUM) [PMID 14729568]; SCYL1 (CORUM) [PMID 14729568]; SMARCA4 (CORUM) [PMID 14729568]; SMARCB1 (CORUM) [PMID 14729568]; SMARCC1 (CORUM) [PMID 14729568]; SMARCC2 (CORUM) [PMID 14729568]; SMARCD1 (CORUM) [PMID 14729568]; SMARCE1 (CORUM) [PMID 14729568].